Organism: Xenopus tropicalis
Source: Alliance of Genome Resources disease annotations
Evidence codes: IEA electronic annotation

Associated genes (4):
- lmna (lamin A/C): implicated via orthology, IEA based on LMNA (Hsa), LamC (Dme), Lmna (Mmu)
- lmnb1 (lamin B1): implicated via orthology, IEA based on LamC (Dme)
- lmnb2 (lamin B2): implicated via orthology, IEA based on LamC (Dme)
- lmnb3 (lamin B3): implicated via orthology, IEA based on LamC (Dme)

Disease: congenital muscular dystrophy due to LMNA mutation
A congenital muscular dystrophy characterized by autosomal dominant inheritance that has material basis in heterozygous mutation in the LMNA gene on chromosome 1q22.
Identifier: DOID:0110640
Synonyms: congenital muscular dystrophy LMNA-related; L-CMD; Mdcl
Parent terms: is a congenital muscular dystrophy; is a autosomal dominant disease; is a Laminopathies
